Organism: Rattus norvegicus
Source: Gene Ontology annotations
Aspect: molecular function
Evidence codes: IBA biological aspect of ancestor; IEA electronic annotation; ISO sequence orthology

Genes annotated directly (1):
- Aldh4a1 (aldehyde dehydrogenase 4 family, member A1): enables, IEA; IBA; ISO

GO term: L-glutamate gamma-semialdehyde dehydrogenase (NAD+) activity
L-glutamate 5-semialdehyde + NAD+ + H2O = L-glutamate + NADH + 2 H+.
Identifier: GO:0003842
Parent terms: is a aldehyde dehydrogenase (NAD+) activity
